# Defensins

Organism: Homo sapiens
Source: HGNC gene groups

Families of microbicidal and cytotoxic peptides. Defensins have antibacterial, antifungal and antiviral properties. Defensins kills cells by forming voltage-regulated multimeric channels in the susceptible cell's membrane.

Defensins, alpha (DEFA) (12):
DEFA1, DEFA10P, DEFA11P, DEFA1A3, DEFA1B, DEFA3, DEFA4, DEFA5, DEFA6, DEFA7P, DEFA8P, DEFA9P

Defensins, beta (DEFB) (57):
DEFB1 DEFB103A DEFB103B DEFB104A DEFB104B DEFB105A DEFB105B DEFB106A DEFB106B DEFB107A DEFB107B DEFB108A DEFB108B DEFB108C DEFB108D DEFB108E DEFB108F DEFB109A DEFB109B DEFB109C DEFB109D DEFB109E DEFB109F DEFB110 DEFB112
DEFB113 DEFB114 DEFB115 DEFB116 DEFB117 DEFB118 DEFB119 DEFB121 DEFB122 DEFB123 DEFB124 DEFB125 DEFB126 DEFB127 DEFB128 DEFB129 DEFB130A DEFB130B DEFB130C DEFB130D DEFB131A DEFB131B DEFB131C DEFB131D DEFB131E
DEFB132 DEFB133 DEFB134 DEFB135 DEFB136 DEFB4A DEFB4B

Identifier: HGNC group 501
Child terms with annotated genes: Defensins, alpha (DEFA) (12); Defensins, beta (DEFB) (57)
